# immunodeficiency 41

Organism: Homo sapiens
Source: Rat Genome Database disease ontology annotations
Evidence codes: EXP inferred from experiment; IAGP association of genotype and phenotype

A combined immunodeficiency characterized by a defect in T cell regulation with proliferation of CD8+ T cells, impaired antibody specific responses, and elevated cytokines resulting in recurrent viral, fungal, and bacterial infections, lymphadenopathy, and variable autoimmune features that has material basis in homozygous or compound heterozygous mutation in the IL2RA gene on chromosome 10p15.1.

Genes annotated directly (2):
- CD44 (CD44 molecule (IN blood group)): IAGP from ClinVar PMID:25741868
- IL2RA (interleukin 2 receptor subunit alpha): EXP from CTD; IAGP from ClinVar; IAGP from OMIM; 7 more

Identifier: DOID:0111968
Synonyms: CD25 Deficiency; deficiency of interleukin 2 receptor, alpha; IL2RA Deficiency; IMD41; immunodeficiency 41 with lymphoproliferation and autoimmunity; immunodeficiency due to CD25 deficiency
Parent terms: is a autosomal recessive disease; is a combined immunodeficiency
